Organism: Saccharomyces cerevisiae
Source: TFLink, small-scale evidence

Targets (1):
- PDR5 (ATP-binding cassette multidrug transporter PDR5): northern blot [Yeastract]; PMID 24170807, 11943786

Transcription factor: BUL1 (ubiquitin-ubiquitin ligase BUL1)
